Relations of Homo sapiens ZNF117 in curated interaction databases, through Pathway Commons

ZNF117 interacts with RHOU (BioGRID) [PMID 26598620].